Phenotype: Atransferrinemia
Organism: Homo sapiens
Source: Human Phenotype Ontology gene annotations
Absence of transferrin, a protein that transports iron, in the blood.
Identifier: HP:0012239
Parent terms: is a Abnormal circulating transferrin concentration

Genes with this phenotype in their diseases (1):
- TF (transferrin): atransferrinemia (OMIM:209300)
